PCK2
Homo sapiens, miEAA, miRTarBase mature

microRNAs (2):
- hsa-miR-24-3p
- hsa-miR-16-5p
